NR0B1 (nuclear receptor subfamily 0 group B member 1)
Homo sapiens, ChEA3 tissue library, ovary

Content: genes co-expressed with the factor in samples of this tissue

Co-expressed genes (300):
SCG2, CRYBA2, AC104297.1, TMEM31, CCR12P, RP11-1042B17.1, AC010240.3, CALY, OR7E126P, RP11-481K16.2, UQCRHP1, UCN3, HNRNPA1P58, MUC20P1, SBK3, OR6L2P, RP11-399K21.5, KLK12, KLRC3, CALCA, ASIC4, AC114755.3, TMEM278, ATP2C2, KB-1410C5.1,
RPUSD1, BSN, FEV, ASCL1, SLC22A17, KRT8P30, NAT14, TEX13C, AGFG2, OR7E91P, FBXO31, RP11-34H11.3, RBMXP2, SIGLEC17P, CELF3, CDON, MEAK7, GPR142, BCRP1, EXO5, OR52Y1P, ATP6V0CP3, SERPINA9, MUC13, ATP7A,
KRTAP2-4, GOLGA8T, CNGB1, STX7, AC243687.1, INSM1, LY6G5C, IHH, EMC9, RP11-95P9.1, OR7E157P, RP11-67H24.1, C2CD4B, DDX53, CDH17, FGFR3P5, RP11-322L17.1, SLC25A24P2, OR2A25, KRT40, C2CD4A, HMX2, CCDC144NL, FSTL5, RP11-272P10.3,
RP1-203C2.2, OR51F3P, ADRB1, CPLX2, MRPL43, RP11-313I2.13, RP11-583F24.6, CAPN8, KCNH6, AP000647.3, FBXL20, PBLD, RP11-160N1.8, ZSWIM8, AP3M2, RP11-312B18.1, STX1A, PCDH18, CTD-2571E19.3, SGSM1, GAR1, GHC-602D8.2, RP11-368M16.5, HERC2P5, ZPLD1,
PTPRN2, SLC35D3, VIL1, C1QL2, TMEM210, SBK2, FAM171B, OR7E25P, OCIAD1, HERC2P8, RP11-561N12.5, MRGPRG, MUC15, RP11-532F6.2, EEIG1, RP11-722G7.1, NCKAP5L, NDUFB2P1, CFAP100, PLA2G4F, ZDHHC14, MAP2K6, JAKMIP3, NKX1-2, MTNR1B,
C14orf93, B3GNT6, TEKT5, MYO7B, STK16, SERPINB12, OGA, HOXB7, SCGN, ZNF45, GOLGA8IP, TMEFF2, ADSS1, UGT3A2, AC087499.7, MRGPRE, KIF3B, GPX2, CAMK2D, GET1, CEACAM5, SIGLEC20P, AP000619.6, SNAP25, TXNDC2,
NRXN1, RPL29P32, SH3BGR, AARD, WNT9B, PRPH2, SLC9A7P1, AC010547.9, BCRP3, HECA, RP1-232L22__A.1, ZNF865, OTOP2, BACC1, BAHCC1, LIPA, RP11-328P23.2, RP13-140E4.1, RBM17P1, TLCD5, CD180, SPTBN5, SDCBP2, MTND2P23, TMSB4XP1,
YWHAEP1, FAM27D1, TRIM31, RP11-618M23.1, RBL2, RP11-30P6.1, EID3, RP11-672L10.5, RASIP1, DNAJC6, HAUS4P1, IGF2BP1, RIMBP2, KIAA0319, RP11-223J15.2, GJD3, PRPSAP2, RP11-11A9.1, RPL26P31, GSTT1, RPRML, MFSD11, CIB2, LRRC74B, SNX18P9,
GORASP2, MAP3K15, CHGA, OR51E2, ACTG1P22, VDAC2P4, GOLGA5P1, POU1F1, CTB-14A14.2, HTR5A, LDLRAD1, AC104451.2, NSUN5P2, TPI1P3, RP11-589F5.4, ANXA13, GRIN2D, RP1-99E18.2, SLC13A3, SSTR5, CICP24, XKR7, RP3-403A15.5, PCDH9, B4GALNT1,
OR7E5P, THSD7A, RP11-415D17.1, EEPD1, NEFH, CCDC138, DXO, MTCL3, HMGB1P13, ZFP1, USP12, RP4-785G19.2, LHFPL4, EPHA5, PTCHD3P3, CTD-2134P3.2, LRP5L, PLA2G3, RAP1GAP2, ARMCX6, AP4E1, GTF3C6, SLC39A9, HNF1A, ASS1P9,
ARL4A, BTD, TRBV26OR9-2, HSPA2, SP3P, SCN3A, KBTBD11, ARHGAP11B, SNRPGP4, OR7E15P, CETN4P, SNX29P1, CAVIN2, RPL34P17, PTF1A, FGF21, RPS23P2, LEFTY1, CBFA2T2, TEX36, ENTPD8, RP11-494O16.3, H2BC1, RP11-778J16.2, OXTR,
ERICH2, ARHGEF10, CTD-2161E19.1, ODAD4, HNF4G, RPRM, TUBB8P8, YEATS2, GDI2P1, NOS3, TUBB8P5, PFN1P8, UNC5CL, SLC25A21, MRPL22P1, TUBB7P, CCR10, CTIF, AC073415.2, NECTIN4, HMGA1P1, XG, PRRT2, SHOX2, B4GALNT2
